Organism: Homo sapiens
Source: ChEA3 tissue library, lung
Content: genes co-expressed with the factor in samples of this tissue

Co-expressed genes (300):
ZNF813, ZNF28, CTD-2245F17.3, ZNF681, ZNF525, ZNF826P, NXF4, ZNF43, HNRNPA1P45, ZNF675, SLC25A51P2, HMGN2P21, ZNF85, RP11-328C8.2, RP11-52B19.1, RP11-388M20.7, UBE2V2P1, RP11-290D2.5, ZNF702P, ZNF544, CXADRP3, RPS3AP30, ZNF501, RPL7AP3, ZNF726,
ZNF714, ZNF713, AADACL3, RP11-366M4.17, MFAP1P1, RP11-241F15.3, LSM6P2, ZIK1, HSPD1P16, RP11-275F13.3, FLG2, ZNF695, ZNF114, RP11-423E7.1, ZNF766, ZNF823, ZNF665, SPATA3, ZNF571, ZNF736, ELOC, ZNF491, AP000866.1, ZNF677, EEF1E1-BLOC1S5,
ZNF273, PIGP, XAGE1B, NPAP1, CFAP92, ZNF470, ZNF761, RP11-475C16.1, ZNF107, EIF4E, KRT18P34, TRPM3, ADCY2, ZNF283, ZNF561, HAMP, CYP2E1, AC068522.4, POU5F2, ZNF549, LYRM7, ZNF530, ZNF431, PIGHP1, ZNF738,
ZNF850, RP1-209B9.2, VN1R28P, RP11-883G10.1, ZNF793, MTND5P31, ZNF480, LSM5, EIF1P2, ITIH1, RPS6KL1, ZNF814, MYO15A, BNIP3P22, VRTN, RP11-618P13.1, ZNF724, ZNF765, ZNF426, MRE11, AP005901.1, ZNF785, ZNF585B, MTPAP, ZNF730,
RPEP2, CLCNKB, SNAPC1, ZNF788P, CT45A8, AC156455.2, FRRS1L, DELEC1, TIAM2, CTD-2554C21.2, FAM151B, ZNF506, ZNF844, ZNF568, CEP57L1, RP1-130L23.1, ZNF347, ZNF626, TIMM8A, C2orf92, RPP14, RP11-484L7.2, RHEX, ZNF432, ABHD12B,
GVQW1, OLA1P3, ATP5PBP1, PPP5D1P, ZNF320, ZNF676, ZNF91, ZNF69, ZGRF1, TEX15, XAGE1A, CYP27C1, NDUFAF6, RAX2, C17orf75, CLRN1, DGKB, ZNF841, ZNF667, TCF23, FUT8, NDUFB6, BNIP3P24, ZNF555, ANKLE1,
SMIM8, AAMDC, PRR23C, ZNF829, RP11-255H23.2, ABRAXAS1, KRABD5, AC073465.1, CTD-2666L21.1, ZNF529, INIP, CTB-50L17.14, CT45A9, SLC12A8, SERPINA10, IGSF5, SLC26A8, ZNF630, ZNF385C, ATP5MGP3, CSMD3, PUS7L, AC006994.1, CDC42P3, SYCP1,
TDRD9, NANOG, ZNF429, CA5A, C12orf60, AC105052.1, ZNF57, SLC24A2, C19orf18, ZFP82, SLC7A14, SOX6, CARM1LP, GUSBP2, STRC, RP11-586D19.1, KRT18P67, HLA-L, AC010980.2, PDE6A, ZNF321P, ZNF440, MED18, ZNF20, ZNF562,
AC008132.13, ZNF124, MYO1H, ZNF708, THOC5, ACSM2B, CCT6B, RP13-492C18.2, IL17RD, MINAR2, ZNF441, ZNF92, LLPH, TMEM266, ZNF528, OR13Z1P, AC073333.1, BNIP3P17, ZNF169, HNRNPA1P29, PGPEP1L, CLEC18A, TMEM14B, ZNF355P, RP11-646I6.3,
CDKL5, ANKRD30BP2, PLK5, DMC1, OPRM1, UBA6, ZNF585A, BRIP1, CCDC171, LIN28A, RP11-226E21.4, LETM2, GTPBP10, ZNF419, CABP1, ZNF732, XKR9, KCNG4, ZBTB8B, HINFP, NOS1, ACSL6, ASB18, AC009474.2, P2RX5-TAX1BP3,
FAM221A, TSSC2, ACKR2, BNIP3P29, PTCD1, LINC00933, SFXN2, ZNF225, METTL8, LCN15, ZNHIT3, ZNF542P, ZFP14, STK31, FZD3, BNIP3P9, TMEM68, TRIM69, ZNF880, TPTE2P2, ZNF625, NHP2P1, PATE4, CCDC150, A1BG,
AC063976.7, RP5-1000K24.2, HMGB3P6, GOLGA2P11, ZNF486, MRPL48, ZNF418, DZANK1, CFAP97D1, ZNF519, ZBTB3, SLC22A2, ZNF253, DMBT1L1, CPSF2, CEACAM22P, IMMP1L, COL19A1, CMC2, HAUS8, ZNF493, CALM2P4, ATAD5, RP1-274L7.4, AC004076.7

Transcription factor: ZNF93 (zinc finger protein 93)
